# Abnormal morphology of musculature of pharynx

Organism: Homo sapiens
Source: Human Phenotype Ontology gene annotations

An abnormality of any of the muscles of the pharynx.

Genes with this phenotype in their diseases (8):
- ABCD3 (ATP binding cassette subfamily D member 3): Oculopharyngodistal myopathy (ORPHA:98897, frequent)
- GIPC1 (GIPC PDZ domain containing family member 1): Oculopharyngodistal myopathy (ORPHA:98897, frequent)
- LRP12 (LDL receptor related protein 12): Oculopharyngodistal myopathy (ORPHA:98897, frequent)
- MATR3 (matrin 3): Vocal cord and pharyngeal distal myopathy (ORPHA:600, frequent)
- NOTCH2NLC (notch 2 N-terminal like C): Oculopharyngodistal myopathy (ORPHA:98897, frequent)
- NUTM2B-AS1 (NUTM2B antisense RNA 1): Oculopharyngodistal myopathy (ORPHA:98897, frequent)
- PLP1 (proteolipid protein 1): Pelizaeus-Merzbacher disease, connatal form (ORPHA:280210, frequent)
- RILPL1 (Rab interacting lysosomal protein like 1): Oculopharyngodistal myopathy (ORPHA:98897, frequent)

Identifier: HP:0430015
Synonyms: Abnormality of muscles of the pharynx; Abnormality of musculature of pharynx; Abnormality of pharyngeal musculature; Abnormality of pharynx musculature
Parent terms: is a Abnormal pharynx morphology; is a Abnormal axial muscle morphology
